Organism: Homo sapiens
Source: miEAA, HMDD precursor

microRNAs (5):
hsa-mir-143, hsa-mir-145, hsa-mir-195, hsa-mir-22, hsa-mir-378a

microRNA set: Aortic Aneurysm
